Gene set: MP:0009308 increased adenocarcinoma incidence
Species: Mus musculus
Database: Enrichr library MGI Mammalian Phenotype 2017
Set type: genes associated with a phenotype

Genes (10):
Bub1b Aurkb B3gnt6 Cdkn2b Lig1 Trim62 Vhl Mlh1 Brip1 Pms2
